type 1 muscle fiber predominance
Homo sapiens, Harmonizome dataset HPO Gene-Disease Associations

An abnormal predominance of type I muscle fibers (in general, this feature can only be observed on muscle biopsy). (Human Phenotype Ontology, HP_0003803)

Link: http://compbio.charite.de/hpoweb/showterm?id=HP:0003803
Set type: phenotype
Association: gene-phenotype associations by mapping disease genes to disease phenotypes
Measurement: association by data aggregation

Genes (9):
- ACTA1 (actin alpha 1, skeletal muscle)
- COL6A1 (collagen type VI alpha 1 chain)
- COL6A2 (collagen type VI alpha 2 chain)
- COL6A3 (collagen type VI alpha 3 chain)
- MYH7 (myosin heavy chain 7)
- NEB (nebulin)
- RYR1 (ryanodine receptor 1)
- TNNT1 (troponin T1, slow skeletal type)
- TPM2 (tropomyosin 2)
